Thiamine metabolism
Saccharomyces cerevisiae, YeastEnrichr library KEGG 2019

Set type: genes taking part in a curated pathway

Genes (19):
- NFS1 (cysteine desulfurase)
- THI6 (bifunctional hydroxyethylthiazole kinase/thiamine-phosphate diphosphorylase)
- PHO8 (alkaline phosphatase PHO8)
- THI4 (thiamine thiazole synthase)
- DIA3 (putative acid phosphatase DIA3)
- THI11 (4-amino-5-hydroxymethyl-2-methylpyrimidine phosphate synthase)
- PHO3 (acid phosphatase PHO3)
- THI12 (4-amino-5-hydroxymethyl-2-methylpyrimidine phosphate synthase)
- PHO5 (acid phosphatase PHO5)
- THI20 (trifunctional hydroxymethylpyrimidine kinase/phosphomethylpyrimidine kinase/thiaminase)
- THI13 (4-amino-5-hydroxymethyl-2-methylpyrimidine phosphate synthase)
- PHO11 (acid phosphatase PHO11)
- THI5 (4-amino-5-hydroxymethyl-2-methylpyrimidine phosphate synthase)
- THI80 (thiamine diphosphokinase)
- PHO12 (acid phosphatase PHO12)
- ADK2 (adenylate kinase ADK2)
- ADK1 (adenylate kinase ADK1)
- THI21 (bifunctional hydroxymethylpyrimidine kinase/phosphomethylpyrimidine kinase)
- LTP1 (tyrosine protein phosphatase LTP1)
